Organism: Homo sapiens
Source: Harmonizome dataset DGIdb Drug Targets 2026
Set type: drug
Association: protein-drug associations by data aggregation and curation
Measurement: association by data aggregation

Genes (26):
CACNG4, CACNG7, CACNG6, CACNG3, CACNG8, CACNG5, CACNA2D4, CACNA2D3, CACNG2, CACNB4, CACNB1, CACNB3, CACNA1E, CACNB2, CACNA2D2, CACNA1A, CACNG1, CACNA2D1, CACNA1I, CACNA1G, CACNA1B, CACNA1F, CACNA1D, CACNA1H, CACNA1S,
CACNA1C

Gene set: BEPRIDIL HYDROCHLORIDE
Link: https://dgidb.org/results?searchType=drug&searchTerms=BEPRIDIL HYDROCHLORIDE
